Organism: Xenopus tropicalis
Source: Gene Ontology annotations
Aspect: biological process
Evidence codes: IBA biological aspect of ancestor

Genes annotated directly (1):
- nt5m (5',3'-nucleotidase, mitochondrial): involved in, IBA

Further genes annotated to more specific terms (2):
- dctpp1 (dCTP pyrophosphatase 1)
- dut (deoxyuridine triphosphatase)

GO term: pyrimidine deoxyribonucleotide catabolic process
The chemical reactions and pathways resulting in the breakdown of a pyrimidine deoxyribonucleotide, a compound consisting of nucleoside (a pyrimidine base linked to a deoxyribose sugar) esterified with a phosphate group at either the 3' or 5'-hydroxyl group of the sugar.
Identifier: GO:0009223
Synonyms: pyrimidine deoxyribonucleotide breakdown; pyrimidine deoxyribonucleotide catabolism; pyrimidine deoxyribonucleotide degradation
Parent terms: is a pyrimidine nucleotide catabolic process; is a pyrimidine deoxyribonucleotide metabolic process; is a deoxyribose phosphate catabolic process
Child terms with annotated genes: dCTP catabolic process (1); dUTP catabolic process (1)
